Organism: Xenopus tropicalis
Source: Alliance of Genome Resources disease annotations
Evidence codes: IEA electronic annotation

Associated genes (2):
- foxe1 (forkhead box E1): implicated via orthology, IEA based on FOXE1 (Hsa), Foxe1 (Mmu)
- foxe3 (forkhead box E3): implicated via orthology, IEA based on FOXE1 (Hsa), Foxe1 (Mmu)

Disease: Bamforth-Lazarus syndrome
A hypothyroidism that is characterized by thyroid dysgenesis, cleft palate, spiky hair and bifid epiglottis, has material basis in homozygous mutation in the FKHL15 gene on chromosome 9q22.
Identifier: DOID:0050655
Synonyms: athyroidal hypothyroidism with spiky hair and cleft palate; Bamforth syndrome; BAMLAZ; Hypothyroidism cleft palate; hypothyroidism, thyroidal or athyroidal, with spiky hair and cleft palate; thyroidal hypothyroidism with spiky hair and cleft palate
Parent terms: is a hypothyroidism; is a hair disease; is a cleft palate; is a Multiple Abnormalities
